Zfp280d
Mus musculus, miEAA, miRTarBase mature

microRNAs (4):
mmu-miR-129-5p mmu-miR-149-5p mmu-miR-5101 mmu-miR-216b-5p
